Organism: Homo sapiens
Source: ChEA3 tissue library, hematopoietic
Content: genes co-expressed with the factor in samples of this tissue

Co-expressed genes (300):
AC007253.1, HCRTR1, MS4A18, RP1-145M24.1, USP32, NUP133, HMGB1P41, TSPAN14, RP11-51E20.1, DCLRE1CP1, CYP21A2, FBXW4P1, ZNF839P1, FANCM, HNRNPH1P3, RP4-725G10.4, NEUROD4, RP11-512N21.1, NDUFA5P6, HAUS8P1, RP11-11L12.2, MTND3P19, FRMD7, PPIG, TRNT1,
U82670.9, RP11-312B8.2, RP11-20P5.2, MTCO3P2, RP11-480O10.2, CTC-559E9.2, RP11-358N4.6, RPL12P43, WNT4, CRYBB2P1, RBMY1HP, HES3, RP11-345K9.3, FAM47DP, UBL3, RPL5P5, RP3-525L6.2, RP11-588L15.1, SUZ12, NRAP, C4orf46, FXNP2, RP11-561O4.1, WDHD1, CHD1,
TATDN2P3, AGO2, DCLRE1C, RP11-753E22.3, RPL23AP10, DYNLT2, RPS4XP1, CRYGA, OR7D4, AC017079.3, BLZF2P, SLC15A4, C2orf69P4, YTHDC2, DCANP1, CARHSP1, WFDC9, GIMAP2, CS, RP3-522P13.1, RPA2P3, NBPF25P, RP11-386M24.1, ARHGAP10, TPSP2,
DUTP1, RP11-550C4.4, RP11-133L14.2, MAML1, RP11-33E15.1, RPL31P63, KRT36, ACTR6P1, LGALS17A, HEY2, ADNP, TAMM41, SPINK5, MTND1P20, HOXC6, KERA, KRABD5, USP7, PER3, C2orf69P1, CTD-2553L13.7, RP11-290P14.2, SHBG, AC009302.2, AC011933.2,
SETD3, RP1-273G13.1, RP11-216P16.6, CTC-436P18.5, GPALPP1, DCTN1, ELL3, TRBV13, ALG3P1, RP11-446H18.1, RANP2, RPS3AP12, WAPL, RP11-76H14.5, PRPF38B, MTUS2, ATP5MGP7, ATP8B3, ZNF398, RP11-72H11.1, RP11-118B18.3, SMNDC1, GFRA4, DEK, SLC16A11,
SUN3, RP11-293A21.2, RIMOC1, AC092641.2, ARL6, PITRM1, WIF1, CSNK2A1, SUCLA2P3, RP11-460E7.8, PDS5A, SREK1IP1, GSTM4, PTMAP1, VPS51, TACR3, SART3, UBE2Q2P10, HDAC7, SUB1P3, FASTKD2, AC005094.2, PSMC1P12, ARL8B, PPP4R1,
RP11-1042B17.1, KRTAP6-3, RP1-199J3.5, CASK, CTD-2122P11.1, KRT86, ANO9, C21orf91, HIBADH, SARNP, ADD3, RP3-461F17.3, OR2B6, HAUS1P1, AKR1C6P, CLC, FAM90A24, BCL10, ORMDL2, MOB2, E2F4, MUSK, BRD9, ZNF197, AL008723.1,
POLR2B, PRR13P5, SAP30L, SNRPEP3, LRRC53, INPP4A, RIC1, PDIK1L, TAF1, GOLPH3, CRYBB2, OR7E83P, ORC1, GAB4, TBC1D3G, KRT8P41, KLHDC9, PANK1, HNRNPH3, U2SURP, RHOQP1, ZRANB3, RNF20, FRG2HP, RP11-270L13.1,
AGGF1P9, MEOX1, KYAT3, TBC1D3H, SETD1A, PRRC2C, PGRMC2, TMEM252, CCT8, RP11-460N20.4, RP11-259G18.1, MRPL21, CAMTA1, RP11-26H16.1, RP5-875H3.2, KCTD9P3, DEFB116, DIPK2A, PRAF2, AC104058.1, RPA2P1, PAICSP5, YWHAQP6, SMG1, RP11-160N1.8,
GALNT1, AC016292.3, OR4K8P, RFPL1, BTN3A1, TSFM, PRKAR1AP1, ERP44, AK4P3, GAPDHP69, RP11-438N5.2, RP11-225N10.3, RP11-216F5.1, SRRD, MACIR, RP11-611L7.2, AC006335.2, BORCS8P1, GIMAP8, OR2B2, FABP5P15, RPL23P11, DNAAF11P1, CANX, RP11-617O8.1,
RP11-955H22.4, HLA-DPA2, ZNF100, DEFB108B, MEIS3, CTC-398G3.6, DDX18P1, PGGT1B, MRPL48P1, PPM1H, MEGF6, HLA-J, RP11-130L8.3, RP11-1070B7.3, C2orf42, CADM4, AURKAP1, SNX19, AP2B1, POU3F4, DAP3P1, TRAF5, YBX1P2, NIPA2, URB2,
LDHAP5, UACA, CEBPZ, ANGPTL5, RAP2A, CLDND2, SNIP1, AGRP, POLR2G, RPL32P1, RP11-727F15.14, SBDSP1, YWHAZP7, MBNL2, CTB-180A7.8, RPL35AP26, ICE1, TIMM29, SEC62, ZBTB24, RP11-123N4.4, WDR11, AC138623.1, EIF4EBP2, LRRFIP1

Transcription factor: ZNF24 (zinc finger protein 24)
